Compound: rosiglitazone
Species: Homo sapiens
Database: DSigDB
Evidence: approved drug, PubChem bioassay activity

Targets (7):
- MAOB (monoamine oxidase B): IC50 0.832 uM; Ki 4.2 uM
- MAOA (monoamine oxidase A): Ki 27.6 uM
- TBXAS1 (thromboxane A synthase 1): IC50 3.56 uM
- HPGD (15-hydroxyprostaglandin dehydrogenase)
- PPARG (peroxisome proliferator activated receptor gamma): EC50 0.0024 uM; EC50 0.0038 uM; EC50 0.004 uM; Kd 0.007 uM
- PPARA (peroxisome proliferator activated receptor alpha): EC50 0.004 uM; EC50 0.039 uM; EC50 3.0 uM; EC50 3.46 uM
- CA2 (carbonic anhydrase 2): IC50 4.069 uM
